3-oxoacyl-[acyl-carrier-protein] reductase (NADPH) activity (GO:0004316)
Homo sapiens, miEAA, GO Annotations indirect mature

microRNAs (3):
- hsa-let-7d-5p
- hsa-miR-1-3p
- hsa-miR-155-5p
